# intracellular transport

Organism: Candidozyma auris
Source: Gene Ontology annotations
Aspect: biological process
Evidence codes: IEA electronic annotation

The directed movement of substances within a cell.

Genes annotated directly: acts upstream of or within, IEA (7):
CJI97_000693, CJI97_004751, B9J08_001585, CJI97_003214, B9J08_003142, B9J08_004700, B9J08_000692

Further genes annotated to more specific terms (208):
CJI97_000976, B9J08_003543, CJI97_004260, B9J08_004745, CJI97_000979, CJI97_000857, CJI97_003141, B9J08_000206, B9J08_005049, CJI97_000959, B9J08_003642, CJI97_002183, B9J08_005084, B9J08_001593, CJI97_004195, CJI97_002890, CJI97_001916, CJI97_003040, CJI97_000694, B9J08_003380, B9J08_005071, CJI97_004898, B9J08_003307, CJI97_001560, B9J08_001653,
B9J08_001838, CJI97_005326, B9J08_003699, CJI97_000189, CJI97_002633, B9J08_003473, B9J08_002179, B9J08_002494, B9J08_003093, B9J08_001323, CJI97_002279, B9J08_002401, CJI97_004357, B9J08_005219, B9J08_001183, CJI97_005032, B9J08_000693, CJI97_001021, CJI97_002011, CJI97_004690, B9J08_003244, CJI97_003961, B9J08_004294, B9J08_002996, B9J08_002010,
CJI97_000103, CJI97_001657, B9J08_004687, B9J08_002470, CJI97_003382, B9J08_000296, CJI97_003436, B9J08_003344, CJI97_002201, B9J08_004349, B9J08_004752, B9J08_000332, B9J08_002337, B9J08_004499, B9J08_003570, B9J08_003245, CJI97_000209, B9J08_000532, CJI97_001725, B9J08_003243, CJI97_000270, CJI97_004765, CJI97_003672, B9J08_004489, B9J08_004386,
B9J08_005048, B9J08_002835, B9J08_003335, B9J08_003387, B9J08_004240, B9J08_001037, B9J08_004504, B9J08_000272, CJI97_004871, CJI97_001057, CJI97_001286, B9J08_000527, CJI97_004340, CJI97_004963, CJI97_001217, CJI97_001477, B9J08_002955, B9J08_002589, B9J08_000602, CJI97_003717, CJI97_000618, CJI97_003219, CJI97_002205, CJI97_001717, B9J08_003502,
B9J08_003069, B9J08_004054, B9J08_002206, B9J08_004731, B9J08_004277, B9J08_004609, B9J08_004529, B9J08_000819, CJI97_001724, CJI97_002585, CJI97_002496, CJI97_004412, B9J08_004196, CJI97_001429, B9J08_005493, B9J08_000404, CJI97_002093, B9J08_002371, CJI97_003628, CJI97_000866, B9J08_000053, CJI97_003520, CJI97_004717, CJI97_002038, CJI97_001591,
CJI97_005169, B9J08_003076, B9J08_003956, B9J08_001992, CJI97_001819, CJI97_003742, B9J08_000023, B9J08_003828, CJI97_005114, CJI97_003264, CJI97_000087, CJI97_001576, CJI97_001931, B9J08_001089, B9J08_001924, CJI97_005133, CJI97_005230, CJI97_003148, B9J08_000889, B9J08_004337, B9J08_003649, CJI97_004928, CJI97_001504, B9J08_003147, CJI97_005366,
CJI97_002980, B9J08_005095, CJI97_000965, B9J08_005087, B9J08_000082, B9J08_005514, CJI97_003455, B9J08_005282, B9J08_004439, CJI97_000059, CJI97_002014, B9J08_005524, CJI97_004305, B9J08_000437, B9J08_001586, CJI97_000335, B9J08_002906, B9J08_000518, CJI97_000520, B9J08_004554, B9J08_005130, B9J08_003396, B9J08_000529, CJI97_004720, CJI97_002563,
B9J08_002455, B9J08_002403, B9J08_002570, B9J08_004611, B9J08_000310, B9J08_000666, B9J08_004970, B9J08_001943, B9J08_002431, B9J08_003050, B9J08_004132, CJI97_004037, B9J08_000314, B9J08_001902, CJI97_005301, B9J08_001091, CJI97_001942, B9J08_003034, B9J08_004392, B9J08_005244, B9J08_004068, B9J08_004948, B9J08_003048, CJI97_005039, CJI97_001281,
B9J08_000946, CJI97_004923, CJI97_002661, B9J08_000616, B9J08_002191, B9J08_003555, B9J08_004630, B9J08_004371

Identifier: GO:0046907
Parent terms: is a transport; is a cellular localization; is a establishment of localization in cell
Child terms with annotated genes: mitochondrial transport (3); intracellular protein transport (161); endoplasmic reticulum to Golgi vesicle-mediated transport (20); vacuolar transport (24); nuclear migration (5); endosomal transport (20); cytosolic transport (9); cytoskeleton-dependent intracellular transport (5); peroxisomal transport (2); cytosol to endoplasmic reticulum transport (2); nuclear transport (47)
